3-Methylcrotonyl-CoA Carboxylase Deficiency Type I
Homo sapiens, SMPDB, Enrichment Map gene sets

Identifier: SMP0000237

Genes (28):
- ECHS1 (enoyl-CoA hydratase, short chain 1)
- MCCC1 (methylcrotonyl-CoA carboxylase subunit 1)
- ALDH6A1 (aldehyde dehydrogenase 6 family member A1)
- ACAA2 (acetyl-CoA acyltransferase 2)
- HMGCL (3-hydroxy-3-methylglutaryl-CoA lyase)
- HIBADH (3-hydroxyisobutyrate dehydrogenase)
- OXCT1 (3-oxoacid CoA-transferase 1)
- HIBCH (3-hydroxyisobutyryl-CoA hydrolase)
- AOX1 (aldehyde oxidase 1)
- HSD17B10 (hydroxysteroid 17-beta dehydrogenase 10)
- ACAD8 (acyl-CoA dehydrogenase family member 8)
- DBT (dihydrolipoamide branched chain transacylase E2)
- ABAT (4-aminobutyrate aminotransferase)
- MCCC2 (methylcrotonyl-CoA carboxylase subunit 2)
- BCKDHB (branched chain keto acid dehydrogenase E1 subunit beta)
- BCAT1 (branched chain amino acid transaminase 1)
- IVD (isovaleryl-CoA dehydrogenase)
- BCKDHA (branched chain keto acid dehydrogenase E1 subunit alpha)
- HMGCS2 (3-hydroxy-3-methylglutaryl-CoA synthase 2)
- AUH (AU RNA binding methylglutaconyl-CoA hydratase)
- ACADM (acyl-CoA dehydrogenase medium chain)
- PCCB (propionyl-CoA carboxylase subunit beta)
- ACADS (acyl-CoA dehydrogenase short chain)
- ALDH2 (aldehyde dehydrogenase 2 family member)
- DLD (dihydrolipoamide dehydrogenase)
- ACADSB (acyl-CoA dehydrogenase short/branched chain)
- PCCA (propionyl-CoA carboxylase subunit alpha)
- ACAT1 (acetyl-CoA acetyltransferase 1)
